Organism: Homo sapiens
Source: ChEA3 tissue library, lymphatic
Content: genes co-expressed with the factor in samples of this tissue

Co-expressed genes (300):
RNASE7, SPINK7, AGAP13P, RP11-403F21.4, OR5E1P, CXorf49, CXorf49B, GJB4, RP11-402P6.9, TRBV27, RPL29P23, ANTXRLP1, AC092573.2, TRAJ53, FAM25A, KLF17P2, LDC1P, TRAJ54, ANXA8L1, NKX2-1, MS4A15, AC090958.5, TRAV8-5, RP11-794P6.2, RP11-157F24.1,
MED28P7, MAZ, OR7E106P, RHOXF1P1, OR10G2, RP11-645C24.4, SFTA3, ACSM5P1, TRBV11-1, ANKRD62P1, TRAV8-3, PRSS3P3, RP11-1396O13.1, RP11-1221G12.2, ENPP7P14, TRBV11-3, LY6L, RP11-100G15.10, PPP2R2D, TG, LGALS17A, HMGN2P28, RP11-466F5.6, OR3A3, MUC22,
NFATC3, TRDJ2, RP11-613H2.1, ANTXRL, LMO7, RP3-370M22.8, KRTAP5-11, RP5-875O13.6, AC243587.1, HMGN2P5, RP11-248C1.3, OR10R3P, OR10R2, ANKFN1, AC131097.4, CALML3, IGHVII-44-2, RP11-294C11.3, RP11-404O13.4, RP11-402P6.13, ADIPOQ, CCL27, RP11-451G4.2, RP11-551L14.8, LAT,
HCG9P5, BCORP1, RP11-119F19.4, FGF10, MCRIP2P1, AC007389.1, LMO7DN, FAM25BP, BLID, ENPP7P2, RP11-204M4.2, OFD1P6Y, NLRP3P1, IDSP1, CLCA4, RP11-15B24.3, RP11-69A21.2, FAM86HP, C1QTNF3-AMACR, UBE2Q2P11, RP6-24A23.6, ENPP7P3, DEFA10P, ENPP7P7, RP13-16H11.9,
LY6D, CCDC33, LIAT1, MAPK15, RP11-508N22.9, RP11-192I24.1, RP11-141C7.5, CDX1, RP11-815J4.6, FAM238B, CTD-2104P17.1, OR1R1, PADI6, CPHL1P, AC007228.8, LRRC77P, RP4-533D7.3, FAM86FP, PGAM2, DEFT1P2, ZNF337, H1-12P, PRIM2, RP5-1065J22.4, GREP1,
TRAJ42, AL450992.6, RPL7P42, ZNF512, RP11-643G16.4, VENTXP6, CA3, GPR61, IGHV3-35, CYP4F32P, FGF11, BMP8A, ATP6AP1L, CHST4, ANOS2P, RP11-301M17.1, GKN3P, AC003958.1, KRT41P, IGLL1, TTC36, PAX9, SSUH2, IL36RN, RP11-274B21.12,
RP11-986G18.3, DUXAP6, PTH, OR2A4, C20orf204, SUZ12P1, ADAM6, PAGE2B, RP11-81A22.5, AC092835.2, IRX1, MYH7, SPDYE18, PTP4A1P6, NCBP2L, RP11-392E22.9, KIZ, LCT, CYP4F35P, KRT13, RIOX1, KIF28P, RP11-346J10.2, ERLEC1P1, STARD5,
ANKRD20A7P, ECEL1P2, RP11-15H20.8, RPSAP41, DNAJB13, ZNF839, OR1D3P, AC007365.4, CHFR, GAS2L1P2, BRWD1P2, AC006116.20, KCNE5, CCDC179, WEE2, MLLT11, XXBAC-B33L19.15, PRSS3, CTC-344H19.6, MYOM3, RP11-206L10.8, MKRN3, FOXE1, GLUD1P6, STPG4,
TDH, RP11-885B4.2, TMEM139, WASHC2FP, CFAP99, HMGB3P20, CYP4F23P, HOXA10, VIPR2, RP11-475I24.9, TEX21P, OR52V1P, FAM238A, AP002884.2, AC130709.1, AP000304.12, ANKRD18A, HAUS5, MIPEPP3, ZNF718, RP1-274L7.4, CCDC183, BMS1P2, IQANK1, TRIM26BP,
CDIPTOSP, SPDYE15, ENPP7P1, RP11-303G3.6, PGBD4P3, CEP164P1, TSGA10IP, GUSBP8, OR7E126P, RP11-502M1.1, RP1-302G2.5, RP11-747H12.3, FIGNL2, IQSEC3, FUT4, HLA-J, RP13-726E6.2, CT62, SVIL2P, RP1-172N19.1, TMEM265, RP11-100G15.12, MYCN, AC093063.2, CTC-281F24.5,
ENPP7P4, TRPM5, CTD-2313N18.7, AC068279.3, TUBA1B, RP11-106M3.2, RP11-157L3.6, CTD-2545G14.7, CTD-2547E10.6, DEFB109B, TRAJ18, RNASE11, RP11-218E15.1, NBPF5P, RP3-465N24.5, HEATR4, RP11-73B2.6, RGPD3, RP11-252A24.2, ZNF550, THTPA, KRT128P, ADPRHL1, FADD, UBE2Q2P2,
RP11-89K11.1, CHMP4A, PARGP1, RP11-401E9.3, HNRNPCP2, NUP210P3, AC090774.2, ZNF154, SHQ1, NEURL4, FDPSP7, RP1-73A14.1, SLC71A3P, AGAP7P, CTB-161M19.2, HMGN2P36, RP11-392E22.5, HMGN2P30, SAPCD1, TRIM17, RP11-123K3.4, MRPS31P5, MRPS31P4, NBPF1, BBOF1

Transcription factor: OVOL1 (ovo like transcriptional repressor 1)
